CEBPB myocyte mm9
Mus musculus, Enrichr library ENCODE TF ChIP-seq 2015

Set type: target genes near binding peaks of a transcription factor in ChIP experiments
Resource: http://genome.ucsc.edu/ENCODE/downloads.html

Genes (640):
Sdhb, Zfp623, Vapb, Aloxe3, Poldip3, Phyhd1, Ccdc186, Slc19a2, Npr1, R3hcc1l, Arid2, Glipr2, Lurap1l, A530013C23Rik, Smim10l1, Smad6, Cdsn, Ilf2, Hlx, Rpl10a, Sqstm1, Pcf11, Arid1a, Slc25a30, Acaa1a,
Atf3, Camk2n2, Lats2, Rad21, Tram1l1, Tnc, Eif3c, 4833419F23Rik, H2aj, Camp, Hyal6, Ube2f, 5430437J10Rik, Sbf2, Ccdc191, Pbld2, Gm19619, Ascc2, Meig1, Atf6, Sh2b2, Eif1, Csnk1g2, Ifi204, Stk40,
Pef1, Ptp4a1, Spata1, 2810442N19Rik, Ets1, Klhl12, Bms1, Mia2, Fut1, Mbd6, Fip1l1, Slc16a14, H2bc18, Dpysl3, Mideas, Iars1, Akr1b1, Skil, Cutc, Gys1, Cebpg, Atrnl1, Pate1, Gm14137, Rpl3,
Ftsj1, Arhgap24, Samd8, Zfp707, Gpr153, Mars1, Chrnd, Rdh10, Optc, Kifc5b, Zfp672, Sin3a, Smad7, Klhl24, Slc38a7, Zcchc2, Foxs1, Eri3, Gm19705, Abca8a, Rnf149, Tomm6os, Mmp19, Ston1, Hnrnph3,
Bloc1s1, Rchy1, Nqo2, Lgals8, Fhl2, 4930592I03Rik, Ebag9, Uqcrq, Tgif1, Txndc12, Calhm5, Ruvbl2, Map2k3, Mfsd11, H2bc13, Napepld, Marchf6, Dcaf6, Gtf2f1, Hspa14, Mir3097, H4c16, Tubb6, Abcb8, Creb5,
Nfkbiz, Serpinf1, Alg1, Letm2, B4galnt2, Pou2af1, H2ac6, Mthfd1l, Lonp1, Polr3e, Xbp1, Lgals3, Tab2, Tor3a, Dut, Ormdl3, Nek6, Bcl6, Gm15850, Mnt, Plekhg3, Yars1, Gdf15, Arf5, H4c14,
BC024582, Taco1, Asic4, Echdc3, P2ry10b, Ip6k2, Nfil3, Rc3h2, 4930543E12Rik, Thap6, Mir5135, Man1b1, Trem3, Snai2, Plscr4, Chac1, Mpc2, Smc4, 0610040F04Rik, Fdxr, Gm2093, Cacul1, Rsbn1, Spag5, Dclre1c,
Hnrnpa3, Psen1, Tm9sf4, Ppp1cc, Nup35, Pck2, Dhrs9, Ptprk, Acot2, Amz2, Slc25a39, Ube2l3, Fv1, Eprs1, Pdss1, Mir1894, Zdhhc24, Lhfpl2, Bhlhe40, Zrsr2-ps1, Nsun4, Nmt1, Tnfaip2, Mdfic, Mir3075,
Slc1a7, Palmd, Pdap1, Cep295, Adh7, Ppp1r10, Stk25, 1700110C19Rik, Slc7a11, 2310043O21Rik, Syt17, Prmt3, Ift80, Camkmt, Samhd1, BC037704, Armc5, Smim3, Tnfaip6, Meis1, H2ac13, Aff1, Mid1ip1, Atp1a3, Snx33,
Vaultrc5, Slc1a4, Clec2d, Pstpip2, Lars1, Cebpb, Gng5, Fbxo32, Xpot, Ankrd1, Angpt1, Slpi, Col12a1, Eif4ebp2, Abca5, Defb43, Cox19, Gadd45a, Rnu11, Ppp1r15b, Csde1, Prr13, Prepl, Taf5, Ccng2,
Wars1, Hmgxb3, Map4, Sh3bp4, Pcgf2, Tbrg1, Abhd11, Abraxas1, Prkag2, Atp6v1f, Aldh1l2, Dhx33, Phf10, Cd2bp2, Eid2b, Ddx19b, Cryzl1, Psmb3, Apol7d, Clec12a, Ss18l2, Dram1, Hnrnpul2, Cr1l, Dusp6,
Gpt2, Aacs, Gm15417, Krt80, Atp6v0a1, Asns, Gm5084, Spink13, Prxl2c, Neat1, Isg20, Gm6644, Ccl9, Gtf3c6, Gars1, Ube2m, Sars1, Tuba1c, Ccdc47, Dpy19l4, Smg8, Ybx3, Zhx2, BC029722, Pycr1,
Lockd, Tnfrsf1a, Ier2, Gtsf1, Nars1, Acsl1, Mthfr, H4c8, Arid5b, Sh3bp5, Sdad1, Aars1, Tex261, Got1, Abcc5, Zfp696, Hspa9, Ppia, Frrs1, Rnu12, 4930447K03Rik, Nupr1, Psat1, Pole3, Wdr25,
Rpia, 2610037D02Rik, Trim46, Hacd2, Gbp2, S100pbp, Slc38a2, Vim, Slc33a1, Niban2, Litaf, Itgb5, Kif21b, Bmf, Gins1, Myo1b, Hjurp, RAB1, Sestd1, Fcrlb, 1700034E13Rik, Map3k8, Asb5, Dhrs7, Gt(ROSA)26Sor,
Per1, Mbnl2, Cp, Nipbl, Cast, Bud31, Otud7b, Tbl1x, A530046M15Rik, Ifitm6, 2810408A11Rik, Vps26a, Dthd1, Gm4925, Fgf21, Ddit3, Extl3, Vmn1r183, Kdm6b, Fn1, Alkbh3os1, Tmtc2, Cep95, Myd88, Kdm7a,
Ttc21b, Adipoq, Zbtb18, 4930449E01Rik, Krtcap2, Il6ra, Rps6kb2, Igsf23, Eif4a1, Rpl7, BC065397, Knl1, Orai2, Ugp2, 8030443G20Rik, Dedd2, Spred1, Masp1, Zfp526, Tcta, Itsn1, Rangap1, Nfkbia, Nuak2, Ptbp1,
Slc35e3, Cmss1, Zbtb44, Pxk, Bcat1, Gm13031, Atg9b, Ghitm, Maff, Xrcc6, Uvssa, Fam111a, Kifc1, Tnni3k, Rbm4, Cop1, Cyp39a1, Herpud1, Syncrip, Mrln, Rsrp1, Atf4, Hoxa1, Cenpl, Hmbs,
Dpt, Dnaja3, Gm6793, Ppp2r5a, Gtpbp2, Fam168a, Desi1, Gpat3, Trp53cor1, Vps36, Pex16, Dleu2, Ogt, Aig1, Tars1, Cotl1, Mis18bp1, Ssu72, Fbxo11, Dse, Josd1, H2bc4, Nfe2l2, Dync1li1, Cabp1,
Map3k20, 2310039L15Rik, Itgb7, Pafah1b2, Leng9, Arhgef2, Trib1, Hnrnph1, Map2k3os, Gm4832, Coasy, H2bc9, Slc35b4, E130317F20Rik, Spata2, Mcm3, AA543186, Ccdc97, Srsf2, Eif4ebp1, Foxo3, Slc9a9, Baalc, Ddx42, Shmt2,
Slc25a18, Dhrs7b, Gadd45b, Spen, Txlng, Ttc9c, Enc1, Echs1, Gm15663, Rnf114, Ywhag, Snora2b, Ifitm2, Dars2, Slc25a37, A630023A22Rik, Nmnat2, Flt1, Fibin, E230016K23Rik, Tac4, Wnt10b, Cox15, Cyb5r1, Ftx,
Il6, Purb, Sec23ip, Gas2, Ids, Ikzf5, Taf15, Cdnf, E230016M11Rik, Ccp110, Xrcc5, Lsm14a, Ncam1, Chrna1, Hipk3, Ptpn12, Zbtb10, Angptl6, Setd5, Snord43, Ddit4, Sh3bp5l, Spty2d1, Mthfd2, Qtrt2,
Gtpbp1, Ksr1, Hspa5, Etf1, Macrod1, Iah1, Dlx1, Apba3, H3c7, Wbp1l, Mapk14, Rhbdd1, 4933430I17Rik, Capza2, Runx3, Cd47, Mir1941, Tbce, Ptgs2os, Osmr, Cd74, Ndufs7, Dpagt1, Lox, Ppl,
A730008H23Rik, Rcc2, Hacd1, Gm8883, Mrpl54, Flna, Gm10548, Zc3h18, Trib3, Ero1a, 4930447J18Rik, Ptgr3, 2900005J15Rik, Leprotl1, Arhgap12, Gcc1, Aebp1, Erlin1, Gm14164, Akr1b7, Hnrnpu, Gjb4, 4930455H04Rik, Mir1932, Cbx4,
Cry2, Slc25a27, Gm13363, Stat3, Amacr, Adgrl3, Slc25a28, Neurl4, Gm4861, Morf4l2, Tns2, Ddx5, Clcn6, Ankmy1, 4933430H16Rik, Rhoq, Soat2, Ube2g2, Ptprs, DUSP13, Ephb6, Cd9, Bvht, Mpg, Gm10658,
AI429214, Rpl13a, Sertad2, H3c13, Rbm39, Rad23b, Ndrg1, C1qbp, Zbtb7b, Lztfl1, Klhl40, Miip, Rhoa, Foxf2, Zbtb38, Lrrk1, Art3, Dtnbp1, Actn3, AI987944, Atg10, Abcb1b, Apc, Usp44, Tomm6,
Steap1, Spry4, Btf3l4, Ptgs2, Arl1, Hmox1, 1810008I18Rik, Hmgn2, Fcgr4, Bcdin3d, AW549877, Sf3b2, Epg5, Myc, Acadsb
